GO term: type III terminal bouton
Species: Drosophila melanogaster
Database: Gene Ontology annotations
Description: Terminal inflated portion of the axon of a non-glutamatergic neuron, containing the specialized apparatus necessary to release neurotransmitters at a regulatory synapse. The axon terminus is considered to be the whole region of thickening and the terminal bouton is a specialized region of it. Type III terminal boutons are larger than type II ones.
Identifier: GO:0097467
Synonyms: type III terminal button
Parent terms: is a terminal bouton
Aspect: cellular component
Evidence codes: IDA direct assay

Genes annotated directly (1):
- Cbp53E (Calbindin 53E): located in, IDA PMID:26167908
